Organism: Homo sapiens
Source: DisGeNET, all sources
Class: Disease or Syndrome

Score 0.1 to 0.3 (24):
PTPN2, STAT1, FAS, ZFP36L1, RUNX1, CCR3, IL2RA, IL2RB, IL6R, LNPEP, LTBR, ATXN2, STAT4, TYK2, UBE2L3, TIMMDC1, COG6, ANKRD55, PRR5L, RMI2, LINC01104, JAZF1, CARINH, LINC02341

Score below 0.1, mostly text-mined (27):
- HLA-DQA1 (major histocompatibility complex, class II, DQ alpha 1)
- HLA-DRB1 (major histocompatibility complex, class II, DR beta 1)
- TNF (tumor necrosis factor)
- RBM45 (RNA binding motif protein 45)
- BMP4 (bone morphogenetic protein 4)
- CD14 (CD14 molecule)
- CTNNB1 (catenin beta 1)
- ESR1 (estrogen receptor 1)
- HLA-DPB1 (major histocompatibility complex, class II, DP beta 1)
- IFNG (interferon gamma)
- IL6 (interleukin 6)
- IL10 (interleukin 10)
- KIR2DS4 (killer cell immunoglobulin like receptor, two Ig domains and short cytoplasmic tail 4 (gene/pseudogene))
- LBP (lipopolysaccharide binding protein)
- MIF (macrophage migration inhibitory factor)
- POMC (proopiomelanocortin)
- CCL5 (C-C motif chemokine ligand 5)
- SELP (selectin P)
- SPP1 (secreted phosphoprotein 1)
- TNFAIP3 (TNF alpha induced protein 3)
- KSR1 (kinase suppressor of ras 1)
- CXCR6 (C-X-C motif chemokine receptor 6)
- VPS53 (VPS53 subunit of GARP complex)
- CXCL16 (C-X-C motif chemokine ligand 16)
- NAA25 (N-alpha-acetyltransferase 25, NatB auxiliary subunit)
- IL33 (interleukin 33)
- REEP3 (receptor accessory protein 3)

Disease: Oligoarticular Juvenile Idiopathic Arthritis
UMLS: C3898105
